Phenotype: Aplasia cutis congenita
Organism: Homo sapiens
Source: Human Phenotype Ontology gene annotations
A developmental defect resulting in the congenital absence of skin in multiple or solitary non-inflammatory, well-demarcated, oval or circular ulcers with a diameter of about 1 to 2 cm. Aplasia cutis congenita most commonly occurs on the scalp, but may present in the face, trunk, or limbs.
Identifier: HP:0001057
Synonyms: Absence of part of skin at birth; Congenital absence of skin; Cutis aplasia
Parent terms: is a Aplasia/Hypoplasia of the skin
Child terms with annotated genes: Aplasia cutis congenita of scalp (23); Aplasia cutis congenita on trunk or limbs (6)

Genes with this phenotype in their diseases (31):
- AHDC1 (AT-hook DNA binding motif containing 1): AHDC1-related intellectual disability - obstructive sleep apnea - mild dysmorphism syndrome (OMIM:615829, 3/15)
- ARHGAP31 (Rho GTPase activating protein 31): Adams-Oliver syndrome (ORPHA:974, very frequent)
- ATP6V1B2 (ATPase H+ transporting V1 subunit B2): Autosomal dominant deafness-onychodystrophy syndrome (ORPHA:79499, occasional)
- BMS1 (BMS1 ribosome biogenesis factor): Aplasia cutis congenita (ORPHA:1114, very frequent)
- COL17A1 (collagen type XVII alpha 1 chain): Intermediate generalized junctional epidermolysis bullosa (ORPHA:79402, very frequent); Localized junctional epidermolysis bullosa (ORPHA:251393, occasional)
- COL7A1 (collagen type VII alpha 1 chain): Autosomal recessive generalized dystrophic epidermolysis bullosa, severe form (ORPHA:79408, occasional); Autosomal recessive generalized dystrophic epidermolysis bullosa, intermediate form (ORPHA:89842, occasional); Self-improving dystrophic epidermolysis bullosa (ORPHA:79411, occasional)
- COX7B (cytochrome c oxidase subunit 7B): linear skin defects with multiple congenital anomalies 2 (OMIM:300887, 4/4)
- DLL4 (delta like canonical Notch ligand 4): Aplasia cutis congenita (ORPHA:1114, very frequent); Adams-Oliver syndrome (ORPHA:974, very frequent)
- DOCK6 (dedicator of cytokinesis 6): Adams-Oliver syndrome 2 (OMIM:614219, 2/2); Adams-Oliver syndrome (ORPHA:974, very frequent)
- DSP (desmoplakin): lethal acantholytic epidermolysis bullosa (OMIM:609638, 1/1)
- EOGT (EGF domain specific O-linked N-acetylglucosamine transferase): Adams-Oliver syndrome 4 (OMIM:615297, 5/5); Adams-Oliver syndrome (ORPHA:974, very frequent)
- HSPA9 (heat shock protein family A (Hsp70) member 9): even-plus syndrome (OMIM:616854, 2/3)
- ITGA6 (integrin subunit alpha 6): Junctional epidermolysis bullosa with pyloric atresia (ORPHA:79403, occasional)
- ITGB4 (integrin subunit beta 4): Epidermolysis bullosa simplex with pyloric atresia (ORPHA:158684, frequent); Intermediate generalized junctional epidermolysis bullosa (ORPHA:79402, very frequent); Junctional epidermolysis bullosa with pyloric atresia (ORPHA:79403, occasional); 2 more
- KCTD1 (potassium channel tetramerization domain containing 1): scalp-ear-nipple syndrome (OMIM:181270, 29/29)
- KRAS (KRas proto-oncogene, GTPase): oculoectodermal syndrome (OMIM:600268, 2/2)
- KRT14 (keratin 14): Autosomal dominant generalized epidermolysis bullosa simplex, severe form (ORPHA:79396, frequent)
- KRT5 (keratin 5): Autosomal dominant generalized epidermolysis bullosa simplex, severe form (ORPHA:79396, frequent)
- LAMA3 (laminin subunit alpha 3): Intermediate generalized junctional epidermolysis bullosa (ORPHA:79402, very frequent); Severe generalized junctional epidermolysis bullosa (ORPHA:79404, occasional)
- LAMB3 (laminin subunit beta 3): Intermediate generalized junctional epidermolysis bullosa (ORPHA:79402, very frequent); Severe generalized junctional epidermolysis bullosa (ORPHA:79404, occasional)
- LAMC2 (laminin subunit gamma 2): Intermediate generalized junctional epidermolysis bullosa (ORPHA:79402, very frequent); Severe generalized junctional epidermolysis bullosa (ORPHA:79404, occasional)
- MMP1 (matrix metallopeptidase 1): Autosomal recessive generalized dystrophic epidermolysis bullosa, severe form (ORPHA:79408, occasional)
- NOTCH1 (notch receptor 1): Adams-Oliver syndrome 5 (OMIM:616028, 5/6); Adams-Oliver syndrome (ORPHA:974, very frequent)
- PLEC (plectin): Epidermolysis bullosa simplex with pyloric atresia (ORPHA:158684, frequent); Aplasia cutis congenita (ORPHA:1114, very frequent); epidermolysis bullosa simplex 5C, with pyloric atresia (OMIM:612138, 3/3)
- PORCN (porcupine O-acyltransferase): Focal dermal hypoplasia (ORPHA:2092, frequent)
- RBPJ (recombination signal binding protein for immunoglobulin kappa J region): Adams-Oliver syndrome 3 (OMIM:614814, 2/6); Adams-Oliver syndrome (ORPHA:974, very frequent)
- TAF1 (TATA-box binding protein associated factor 1): intellectual developmental disorder, X-linked, syndromic 33 (OMIM:300966, 5/10)
- TFAP2A (transcription factor AP-2 alpha): branchiooculofacial syndrome (OMIM:113620)
- TSHZ3 (teashirt zinc finger homeobox 3): 19q13.11 microdeletion syndrome (ORPHA:217346, very frequent)
- UBA2 (ubiquitin like modifier activating enzyme 2): Aplasia cutis congenita (ORPHA:1114, very frequent)
- ZFX (zinc finger protein X-linked): intellectual developmental disorder, X-linked, syndromic 37 (OMIM:301118, 1/18)

Further genes annotated to more specific terms (16):
- CTBP1 (C-terminal binding protein 1)
- MSX2 (msh homeobox 2)
- NELFA (negative elongation factor complex member A)
- NSD2 (nuclear receptor binding SET domain protein 2)
- PIGG (phosphatidylinositol glycan anchor biosynthesis class G (EMM blood group))
- WHCR (Wolf-Hirschhorn syndrome)
- CDH1 (cadherin 1)
- LETM1 (leucine zipper and EF-hand containing transmembrane protein 1)
- FGFRL1 (fibroblast growth factor receptor like 1)
- UBR1 (ubiquitin protein ligase E3 component n-recognin 1)
- ALX4 (ALX homeobox 4)
- FOSL2 (FOS like 2, AP-1 transcription factor subunit)
- ALG9 (ALG9 alpha-1,2-mannosyltransferase)
- PTBP1 (polypyrimidine tract binding protein 1)
- MCTP2 (multiple C2 and transmembrane domain containing 2)
- CPLX1 (complexin 1)
